Organism: Mus musculus
Source: MSigDB 2026.2.Mm, GO biological process

Members (9):
- Acvr2a (activin receptor IIA)
- Foxl2 (forkhead box L2)
- Gm28040
- Gnaq (guanine nucleotide binding protein, alpha q polypeptide)
- Inhbb (inhibin beta-B)
- Kiss1r (KISS1 receptor)
- Lep (leptin)
- Smad4 (SMAD family member 4)
- Tacr3 (tachykinin receptor 3)

Gene list: GOBP_POSITIVE_REGULATION_OF_GONADOTROPIN_SECRETION
positive regulation of gonadotropin secretion
Exact source: GO:0032278
